Charcot-Marie-Tooth disease X-linked recessive 5
Rattus norvegicus, Alliance of Genome Resources disease annotations

A Charcot-Marie-Tooth disease X-linked that has material basis in loss-of-function mutation in the PRPS1 gene on chromosome Xq22.

Identifier: DOID:0110210
Synonyms: CMT5X; CMTX5; Familial opticoacoustic nerve degeneration and polyneuropathy; Optic atrophy, hearing loss, and peripheral neuropathy, autosomal recessive; Optic atrophy, neural deafness, and distal neurogenic amyotrophy; Optic atrophy, polyneuropathy, and deafness
Parent terms: is a Charcot-Marie-Tooth disease type X; is a cortical deafness; is a X-linked recessive disease; is a Hereditary Optic Atrophies; is a atrophic muscular disease
Evidence codes: IEA electronic annotation

Associated genes (5):
- Prps1l3 (phosphoribosyl pyrophosphate synthetase 1-like 3): implicated via orthology, IEA based on PRPS1 (Hsa), prps1a (Dre)
- Prpsap1 (phosphoribosyl pyrophosphate synthetase-associated protein 1): implicated via orthology, IEA based on PRS1 (Sce)
- Prps1 (phosphoribosyl pyrophosphate synthetase 1): implicated via orthology, IEA based on PRPS1 (Hsa), prps1a (Dre)
- Prps1l1 (phosphoribosyl pyrophosphate synthetase 1-like 1): implicated via orthology, IEA based on prps1a (Dre)
- Prpsap2 (phosphoribosyl pyrophosphate synthetase-associated protein 2): implicated via orthology, IEA based on PRS1 (Sce)
